Disease: Coronary Disease
Species: Homo sapiens
Database: Rat Genome Database disease ontology annotations
Description: An imbalance between myocardial functional requirements and the capacity of the CORONARY VESSELS to supply sufficient blood flow. It is a form of MYOCARDIAL ISCHEMIA (insufficient blood supply to the heart muscle) caused by a decreased capacity of the coronary vessels.
Identifier: DOID:9000528
Synonyms: CHD; Coronary Diseases; coronary heart disease; coronary heart diseases; MMP3-RELATED CONDITION
Parent terms: is a Myocardial Ischemia
Child terms with annotated genes: coronary aneurysm (7); coronary artery disease (617); coronary stenosis (39); Coronary Occlusion (2)
Further genes annotated only to more specific terms: 541
Evidence codes: EXP inferred from experiment; IAGP association of genotype and phenotype; IDA direct assay; IEA electronic annotation; IEP expression pattern; IGI genetic interaction; IMP mutant phenotype; ISO sequence orthology

Genes annotated directly (106):
- ABCA1 (ATP binding cassette subfamily A member 1): IAGP from ClinVar
- ABCG5 (ATP binding cassette subfamily G member 5): EXP from CTD PMID:19060911; IAGP from ClinVar PMID:34969652
- ABCG8 (ATP binding cassette subfamily G member 8): IAGP from ClinVar PMID:11099417
- ABO (ABO, alpha 1-3-N-acetylgalactosaminyltransferase and alpha 1-3-galactosyltransferase): IAGP from ClinVar; IAGP from ClinVar PMID:25741868
- ACE (angiotensin I converting enzyme): EXP from CTD PMID:8170965 | susceptibility, IAGP PMID:9488209
- ACE2 (angiotensin converting enzyme 2): susceptibility, IAGP PMID:18753062
- ADA (adenosine deaminase): IEP PMID:17259686
- ADAMTS13 (ADAM metallopeptidase with thrombospondin type 1 motif 13): IAGP from ClinVar; IAGP from ClinVar PMID:25741868; IEP PMID:12670342
- ADAMTS7 (ADAM metallopeptidase with thrombospondin type 1 motif 7): IAGP from ClinVar; IAGP from ClinVar PMID:25741868
- ADIPOQ (adiponectin, C1Q and collagen domain containing): IEP PMID:22019747 | disease progression, IEP PMID:22207678
- ADRB2 (adrenoceptor beta 2): susceptibility, IAGP PMID:12682000
- ADRB3 (adrenoceptor beta 3): IAGP PMID:10421225; IEA from GAD PMID:15118671 | susceptibility, IAGP PMID:20536507
- AGER (advanced glycosylation end-product specific receptor): IEP PMID:20685687 | susceptibility, IEP PMID:23396398
- AGTR1 (angiotensin II receptor type 1): susceptibility, IAGP PMID:9456365
- AGXT2 (alanine--glyoxylate aminotransferase 2): IAGP PMID:24834905
- APOA4 (apolipoprotein A4): susceptibility, IAGP PMID:12676816
- APOB (apolipoprotein B): EXP from CTD PMID:17658632; IAGP from ClinVar
- APOC2 (apolipoprotein C2): susceptibility, IAGP PMID:7590197
- APOC3 (apolipoprotein C3): IAGP from ClinVar PMID:11060345 | susceptibility, IAGP PMID:17654446
- APOE (apolipoprotein E): EXP from CTD PMID:10736278 | onset, IAGP PMID:11862316
- CCDC92 (coiled-coil domain containing 92): EXP from CTD PMID:28869590
- CCR5 (C-C motif chemokine receptor 5): resistance, IAGP PMID:16055130
- CD14 (CD14 molecule): IEP PMID:10831941
- CD36 (CD36 molecule (CD36 blood group)): EXP from CTD; IAGP from ClinVar; IAGP from OMIM; 2 more
- CD40LG (CD40 ligand): treatment, ISO PMID:23819214
- CDKN2B-AS1 (CDKN2B and CDKN2A antisense cis and trans regulatory RNA 1): IAGP from ClinVar
- CETP (cholesteryl ester transfer protein): ISO PMID:10861897 | susceptibility, IAGP PMID:29848931
- CX3CR1 (C-X3-C motif chemokine receptor 1): EXP from CTD; IAGP from OMIM; IAGP PMID:11532900; 1 more
- CYBA (cytochrome b-245 alpha chain): IAGP PMID:10488959
- CYP2J2 (cytochrome P450 family 2 subfamily J member 2): resistance, IAGP PMID:17429317
- DAB2IP (DAB2 interacting protein): IAGP PMID:21444365
- DNAH11 (dynein axonemal heavy chain 11): EXP from CTD PMID:19060911
- EPHX2 (epoxide hydrolase 2): IAGP PMID:16595607
- ESR2 (estrogen receptor 2): EXP from CTD PMID:17367797
- F12 (coagulation factor XII): IEP PMID:18021303
- F13A1 (coagulation factor XIII A chain): IAGP PMID:11391716
- FGF2 (fibroblast growth factor 2): IEP PMID:15451784
- FLT1 (fms related receptor tyrosine kinase 1): IEP PMID:16139132
- FTO (FTO alpha-ketoglutarate dependent dioxygenase): IAGP PMID:26555680
- GGT1 (gamma-glutamyltransferase 1): IEP PMID:16772340
- GLUL (glutamate-ammonia ligase): IAGP PMID:23982368
- GP1BA (glycoprotein Ib platelet subunit alpha): IAGP PMID:14592833
- GP6 (glycoprotein VI platelet): IDA PMID:31783053 | exacerbates, IEP PMID:20049463 | treatment, IGI PMID:17105818
- HMGCR (3-hydroxy-3-methylglutaryl-CoA reductase): disease progression, IMP PMID:15809366
- HMOX1 (heme oxygenase 1): IEP PMID:15869055
- HNF1A (HNF1 homeobox A): EXP from CTD PMID:28869590
- HP (haptoglobin): severity, IEP PMID:16673012
- HSPA1A (heat shock protein family A (Hsp70) member 1A): IAGP PMID:19333379
- HSPD1 (heat shock protein family D (Hsp60) member 1): IDA PMID:12059985
- IGF1 (insulin like growth factor 1): IDA PMID:15521962
- IGFALS (insulin like growth factor binding protein acid labile subunit): IDA PMID:15521962
- IGFBP3 (insulin like growth factor binding protein 3): IDA PMID:15521962
- IGFBP5 (insulin like growth factor binding protein 5): IDA PMID:15521962
- IL18 (interleukin 18): IAGP from ClinVar; IAGP from ClinVar PMID:25741868
- IL1B (interleukin 1 beta): IAGP PMID:15379752
- IRF8 (interferon regulatory factor 8): susceptibility, IAGP PMID:23661672
- IRS1 (insulin receptor substrate 1): EXP from CTD PMID:28869590
- ITGAM (integrin subunit alpha M): exacerbates, IEP PMID:20876457
- ITGB3 (integrin subunit beta 3): IAGP PMID:10583927
- KALRN (kalirin RhoGEF kinase): IAGP from ClinVar PMID:25741868
- KAT2B (lysine acetyltransferase 2B): severity, IAGP PMID:21062767
- KDR (kinase insert domain receptor): IEP PMID:16139132
- LDLR (low density lipoprotein receptor): EXP from CTD PMID:9430375; IAGP from ClinVar PMID:10422804
- LEPR (leptin receptor): onset, IAGP PMID:29848931
- LGALS2 (galectin 2): susceptibility, IAGP PMID:17040205
- LIPC (lipase C, hepatic type): susceptibility, IAGP PMID:16570154
- LPA (lipoprotein(a)): EXP from CTD PMID:10484779
- LPL (lipoprotein lipase): ISO PMID:27000070
- LRP1 (LDL receptor related protein 1): susceptibility, IAGP PMID:15121769
- MACO1 (macoilin 1): EXP from CTD PMID:19060911
- MB (myoglobin): severity, IDA PMID:15976963
- MGP (matrix Gla protein): susceptibility, IDA PMID:16973975
- MIF (macrophage migration inhibitory factor): ISO PMID:20367970
- MIR17HG (miR-17-92a-1 cluster host gene): EXP from CTD PMID:28869590
- MLXIP (MLX interacting protein): susceptibility, IAGP PMID:23840567
- MLXIPL (MLX interacting protein like): susceptibility, IAGP PMID:29848931
- MMP1 (matrix metallopeptidase 1): susceptibility, IAGP PMID:14499230
- MMP3 (matrix metallopeptidase 3): EXP from CTD; IAGP from ClinVar; IAGP from ClinVar PMID:28492532 | susceptibility, IAGP from OMIM
- MRAS (muscle RAS oncogene homolog): EXP from CTD PMID:28869590
- MTHFR (methylenetetrahydrofolate reductase): EXP from CTD PMID:16792904
- MTTP (microsomal triglyceride transfer protein): susceptibility, IAGP PMID:15136504
- MYH15 (myosin heavy chain 15): IAGP PMID:18073581
- NOS2 (nitric oxide synthase 2): IEP PMID:36937936
- NR1H3 (nuclear receptor subfamily 1 group H member 3): exacerbates, IEP PMID:16252156; IEP PMID:19211025
- OAZ1 (ornithine decarboxylase antizyme 1): susceptibility, IAGP PMID:17761941
- PCSK9 (proprotein convertase subtilisin/kexin type 9): susceptibility, IAGP PMID:16554528
- PECAM1 (platelet and endothelial cell adhesion molecule 1): IAGP from ClinVar
- PHACTR1 (phosphatase and actin regulator 1): susceptibility, IAGP PMID:22152955
- PLA2G7 (phospholipase A2 group VII): EXP from CTD PMID:21356620; IEP PMID:15699277
- PLAU (plasminogen activator, urokinase): EXP from CTD PMID:1730212
- PLTP (phospholipid transfer protein): susceptibility, IEP PMID:14695459
- PON1 (paraoxonase 1): EXP from CTD PMID:16353344; IAGP PMID:9215303 | severity, IEP PMID:19005291
- PON2 (paraoxonase 2): susceptibility, IAGP PMID:9443862
- PPBP (pro-platelet basic protein): IEP PMID:35734636
- RBP4 (retinol binding protein 4): IEP PMID:23584360
- RETN (resistin): IEP PMID:17175295
- RTEL1 (regulator of telomere elongation helicase 1): ameliorates, IAGP PMID:30623606
- SCARB1 (scavenger receptor class B member 1): ISO PMID:15967843
- SELP (selectin P): IEP PMID:11597943
- SERPINF2 (serpin family F member 2): IEP PMID:15771120
- TCF7L2 (transcription factor 7 like 2): EXP from CTD PMID:28869590
- THBD (thrombomodulin): IEP PMID:17200788
- VEGFA (vascular endothelial growth factor A): IEP PMID:16139132
- VKORC1 (vitamin K epoxide reductase complex subunit 1): EXP from CTD PMID:16549638
- VWF (von Willebrand factor): IEP PMID:11864703
- ZC3HC1 (zinc finger C3HC-type containing 1): EXP from CTD PMID:28869590

Shown not to apply (7):
- AGTR1 : no association, IAGP PMID:9857918
- APOA4 : no association, IAGP PMID:9013087
- APOC3 : no association, IAGP PMID:16321685
- ITGA2 (integrin subunit alpha 2)
- KCNJ8 (potassium inwardly rectifying channel subfamily J member 8)
- PHACTR1 : no association, IAGP PMID:28287809
- PON1 : no association, IAGP PMID:15214960
